# PD082081

Organism: Homo sapiens
Source: Probes & Drugs

Targets (9):
- AURKA (aurora kinase A): biochemical pActivity 9.52
- FLT4 (fms related receptor tyrosine kinase 4): biochemical pActivity 6.06
- BLK (BLK proto-oncogene, Src family tyrosine kinase): biochemical pActivity 6.02
- CHEK2 (checkpoint kinase 2): biochemical pActivity 6.79
- CSF1R (colony stimulating factor 1 receptor): biochemical pActivity 6.24
- AURKB (aurora kinase B): biochemical pActivity 9.4; cellular pActivity 7.28
- LIMK1 (LIM domain kinase 1): biochemical pActivity 7.75
- RET (ret proto-oncogene): biochemical pActivity 6.15
- ABL2 (ABL proto-oncogene 2, non-receptor tyrosine kinase): biochemical pActivity 6.06
